Organism: Mus musculus
Source: Gene Ontology annotations
Aspect: biological process
Evidence codes: IBA biological aspect of ancestor; IC inferred by curator; IDA direct assay; IEA electronic annotation; IMP mutant phenotype; ISO sequence orthology; ISS sequence or structural similarity; NAS non-traceable author statement; TAS traceable author statement

Genes annotated directly (38):
- Agap2 (ArfGAP with GTPase domain, ankyrin repeat and PH domain 2): acts upstream of or within, ISO
- Alms1 (ALMS1, centrosome and basal body associated): acts upstream of or within, ISO
- Als2 (alsin Rho guanine nucleotide exchange factor): acts upstream of or within, IMP (occurs in fibroblast) PMID:16321985; IMP (occurs in CNS neuron (sensu Vertebrata); occurs in cerebral cortex) PMID:16769894; IMP (occurs in granule cell; occurs in cerebellum) PMID:16769894 | involved in, IBA
- Ap5b1 (adaptor-related protein complex 5, beta 1 subunit): involved in, IEA; ISS; IBA; ISO
- Ap5m1 (adaptor-related protein complex 5, mu 1 subunit): involved in, ISS; IBA; ISO
- Ap5s1 (adaptor-related protein 5 complex, sigma 1 subunit): involved in, IEA; ISS; IBA; ISO
- Arl8b (ADP-ribosylation factor-like 8B): acts upstream of or within, IMP PMID:24841562 | involved in, IBA
- Bloc1s6 (biogenesis of lysosomal organelles complex-1, subunit 6, pallidin): involved in, IMP (has input Pkd2) PMID:28576874
- Bltp1 (bridge-like lipid transfer protein family member 1): involved in, ISS; ISO
- Cdc42 (cell division cycle 42): involved in, TAS PMID:10954424
- Cracr2a (calcium release activated channel regulator 2A): involved in, ISO; ISS
- Diaph3 (diaphanous related formin 3): acts upstream of or within, IMP PMID:33036023
- Ehd1 (EH-domain containing 1): acts upstream of or within, IDA PMID:11389441
- Htt (huntingtin): acts upstream of or within, IMP PMID:11092755
- Lamtor1: involved in, IMP PMID:19177150; IEA
- Lrba (LPS-responsive beige-like anchor): acts upstream of or within, TAS PMID:11254716
- Lrp2 (low density lipoprotein receptor-related protein 2): involved in, ISO
- Mcoln1 (mucolipin 1): acts upstream of or within, ISO PMID:11897010
- Myo5b (myosin VB): involved in, ISS; ISO
- Nsg1 (neuron specific gene family member 1): involved in, ISO; IEA
- Picalm (phosphatidylinositol binding clathrin assembly protein): involved in, ISO
- Snap25 (synaptosomal-associated protein 25): involved in, ISO
- Snx18 (sorting nexin 18): involved in, IBA; ISO
- Snx27 (sorting nexin family member 27): acts upstream of or within, IMP (occurs in CNS neuron (sensu Vertebrata); occurs in brain) PMID:21300787 | involved in, ISO; IEA
- Snx33 (sorting nexin 33): involved in, ISS; IBA; IEA; ISO
- Snx9 (sorting nexin 9): involved in, ISS; IBA; IEA; ISO
- Tmcc1 (transmembrane and coiled coil domains 1): involved in, ISS; IBA; IEA; ISO
- Vps36 (vacuolar protein sorting 36): acts upstream of or within, IC PMID:15755741
- Vps4a (vacuolar protein sorting 4A): involved in, IBA; IEA; ISO
- Vps4b (vacuolar protein sorting 4B): acts upstream of or within, ISO PMID:11563910 | involved in, IBA
- Vti1a: involved in, IEA
- Was (Wiskott-Aldrich syndrome): acts upstream of or within, IDA PMID:12147689
- Washc1 (WASH complex subunit 1): involved in, IMP PMID:19922875; NAS PMID:19922875
- Washc2 (WASH complex subunit 2): involved in, NAS PMID:19922875
- Washc3 (WASH complex subunit 3): involved in, NAS PMID:19922875
- Washc4 (WASH complex subunit 4): acts upstream of or within, ISO | involved in, IMP PMID:19922875; NAS PMID:19922875; IBA
- Washc5 (WASH complex subunit 5): acts upstream of or within, ISO | involved in, NAS PMID:19922875
- Zfyve16 (zinc finger, FYVE domain containing 16): involved in, IBA; ISO

Genes annotated directly: involved in, IBA (17):
- Vps16 (VSP16 CORVET/HOPS core subunit)
- Reps1 (RalBP1 associated Eps domain containing protein)
- Als2cl (ALS2 C-terminal like)
- Clec16a (C-type lectin domain family 16, member A)
- Reps2 (RALBP1 associated Eps domain containing protein 2)
- Itsn1 (intersectin 1 (SH3 domain protein 1A))
- Arl8a (ADP-ribosylation factor-like 8A)
- Rab31 (RAB31, member RAS oncogene family)
- Eps15l1 (EGFR pathway substrate 15-like 1)
- Zfyve9 (zinc finger, FYVE domain containing 9)
- Anxa8 (annexin A8)
- Itsn2 (intersectin 2)
- Rab22a (RAB22A, member RAS oncogene family)
- Eps15 (EGFR pathway substrate 15)
- Bloc1s2 (biogenesis of lysosomal organelles complex-1, subunit 2)
- Bloc1s1 (biogenesis of lysosomal organelles complex-1, subunit 1)
- Snapin (SNAP-associated protein)

Genes annotated directly: involved in, ISS; IEA; ISO (13):
- Ap5z1 (adaptor-related protein complex 5, zeta 1 subunit)
- Coro1c (coronin, actin binding protein 1C)
- Dpy30 (dpy-30, histone methyltransferase complex regulatory subunit)
- Rab10 (RAB10, member RAS oncogene family)
- Rab13 (RAB13, member RAS oncogene family)
- Rab35 (RAB35, member RAS oncogene family)
- Rab5a (RAB5A, member RAS oncogene family)
- Rab5b (RAB5B, member RAS oncogene family)
- Rab5c (RAB5C, member RAS oncogene family)
- Sgsm3 (small G protein signaling modulator 3)
- Snx32 (sorting nexin 32)
- Tom1 (target of myb1 trafficking protein)
- Wipi1 (WD repeat domain, phosphoinositide interacting 1)

Genes annotated directly: involved in, IEA; ISO (6):
Abca1, Ankfy1, Arhgap1, Cdc50a, Cdc50b, Rabgef1

Complexes and other annotated entities (1):
- WASH complex, variant WASHC1/WASHC2: involved in, NAS PMID:19922875

Further genes annotated to more specific terms (207):
Mamdc4, Grip2, Rbsn, Cltc, Dennd1c, Trim27, Cln5, Tbc1d10b, Tbc1d17, Bet1l, Vamp3, Rab11fip4, Leprot, Slc66a2, Ehbp1, Vamp4, Micall1, Mvb12a, Dnm1l, Rab11fip3, Ccdc93, Rilp, Rab11a, Evi5, Rab9b,
Vcp, Btbd8, Gga1, Tmem87a, Becn1, Leprotl1, Sgsm2, Sorl1, Rab17, Rnf126, Fhip1b, Ykt6, Chmp1b, Rab4b, Epg5, Ctsd, Chmp7, Hook1, Laptm4b, Rab14, Chmp4c, Rab12, Vps50, Snx17, Vps26b,
Chmp4b, Arfrp1, Ap1s2, Heatr5a, Eipr1, Stx12, Pik3r4, Vps29, Rab8a, Ptpn23, Pik3c3, Chmp1a, Ehd3, Rufy4, Vps54, Snx6, Rab11b, Rhobtb3, Magel2, Ehbp1l1, Lrrc7, Snx31, Mfsd8, Trappc2, Wipf3,
Snx30, Chmp5, Chmp6, Dop1b, Erc1, Dop1a, Vta1, Wdr81, Rab29, Ccdc22, Flna, Bltp3b, Dennd1b, Tbc1d5, Arl1, Snx12, Ap1s1, Tmem50b, Snx7, Kif16b, Vps51, Spag9, Hgs, Lyst, Trappc2l,
Lmtk2, Rab8b, Pheta2, Rab6a, Baiap3, Grip1, Snx16, Wdr91, Snx2, Sec23a, Rufy1, Trappc10, Chmp2b, Dennd1a, Ric1, Ankrd27, Rab9, Gcc2, Stx8, Ap3d1, Arf6, Chmp3, Stx6, Ankrd50, Stx7,
Sort1, Entr1, Gosr1, Snx8, Dctn1, Vps39, Vps35, Vps52, Dmxl2, Aktip, Trappc9, Rab7, Dennd2a, Trarg1, Snf8, Atp6ap1, Rab7b, Ighg2a, Dmxl1, Arl4c, Snx5, Hook2, Prepl, Dennd5a, Snx1,
Bcl2l1, Vps26c, Ubxn6, Mon2, Vps28, Tmem50a, Tbc1d23, Ehd4, Gga3, Coro1a, Stx11, Tbc1d10a, Pheta1, Dync1li1, Tmem87b, Rab6b, Ehd2, Stx5a, Vps26a, Chmp1b2, Hook3, Heatr5b, Tbc1d14, Rcsd1, Tbc1d10c,
Vps25, Dennd10, Micall2, Snx4, Emp2, Myo1d, Gbf1, Acap2, Stam, Tmf1, Snap23, Vps53, Ube2o, Cmtm6, Fcgr2b, Vti1b, Pdcd6ip, Stx16, Atg14, Chmp2a, Snx3, Vps35l, Scarb2, Ighm, Rgp1,
Dnajc13, Vps13b, Pikfyve, Sec16a, Sec13, Scrib, Ap1g1

GO term: endosomal transport
The directed movement of substances mediated by an endosome, a membrane-bounded organelle that carries materials enclosed in the lumen or located in the endosomal membrane.
Identifier: GO:0016197
Synonyms: endosome localisation
Parent terms: is a vesicle-mediated transport; is a intracellular transport
Child terms with annotated genes: endocytic recycling (91); endosome transport via multivesicular body sorting pathway (31); retrograde transport, endosome to Golgi (97); trans-Golgi network to recycling endosome transport (1); vesicle-mediated transport between endosomal compartments (27); synaptic vesicle endosomal processing (18)
